Organism: Drosophila melanogaster
Source: FlyEnrichr library GO Biological Process 2018
Set type: genes annotated to a Gene Ontology biological process

Genes (12):
- cac (cacophony)
- CarT (Carcinine transporter)
- Crys (Crystallin)
- dlp (dally-like)
- Fic (Fic domain-containing protein)
- ninaG (ninaG)
- nonA (no on or off transient A)
- Sdc (Syndecan)
- t (tan)
- trp (transient receptor potential)
- Trpgamma (Transient receptor potential cation channel gamma)
- trpl (transient receptor potential-like)

Gene list: visual perception (GO:0007601)
